Disease: primary ciliary dyskinesia 46
Species: Xenopus laevis
Database: Alliance of Genome Resources disease annotations
Description: A primary ciliary dyskinesia characterized by recurrent sinus and respiratory infections, with reduced pulmonary function and uncoordinated beating of respiratory cilia that has material basis in homozygous mutation in the STK36 gene on chromosome 2q35. Situs abnormalities have not been reported.
Identifier: DOID:0070758
Synonyms: CILD46; STK36-related condition
Parent terms: is a autosomal recessive disease; is a primary ciliary dyskinesia
Evidence codes: IEA electronic annotation

Associated genes (1):
- stk36.L (serine/threonine kinase 36 L homeolog): implicated via orthology, IEA based on STK36 (Hsa)
